Organism: Bos taurus
Source: Gene Ontology annotations
Aspect: biological process
Evidence codes: IEA electronic annotation

Genes annotated directly (1):
- PID1 (phosphotyrosine interaction domain containing 1): involved in, IEA

Further genes annotated to more specific terms (1):
ATP5IF1

GO term: negative regulation of ATP biosynthetic process
Any process that stops, prevents or reduces the frequency, rate or extent of ATP biosynthetic process.
Identifier: GO:2001170
Synonyms: negative regulation of ATP anabolism; negative regulation of ATP biosynthesis; negative regulation of ATP formation; negative regulation of ATP synthesis
Parent terms: is a negative regulation of purine nucleotide biosynthetic process; is a negative regulation of ATP metabolic process; is a regulation of ATP biosynthetic process
Regulates: negatively regulates ATP biosynthetic process
Child terms with annotated genes: negative regulation of mitochondrial ATP synthesis coupled proton transport (1)
